GO term: heme oxidation
Species: Escherichia coli K-12
Database: Gene Ontology annotations
Description: The chemical reactions and pathways resulting in the loss of electrons from one or more atoms in heme.
Identifier: GO:0006788
Synonyms: haem oxidation
Parent terms: is a heme metabolic process; part of porphyrin-containing compound catabolic process
Aspect: biological process
Evidence codes: NAS non-traceable author statement

Genes annotated directly (6):
- fdnG (formate dehydrogenase N subunit alpha): involved in, NAS PMID:11884747
- fdnI (formate dehydrogenase N subunit gamma): involved in, NAS PMID:11884747
- fdoG (formate dehydrogenase O subunit alpha): involved in, NAS PMID:1504073
- fdnH (formate dehydrogenase N subunit beta): involved in, NAS PMID:11884747
- fdoH (formate dehydrogenase O subunit beta): involved in, NAS PMID:1504073
- fdoI (formate dehydrogenase O subunit gamma): involved in, NAS PMID:1504073

Complexes and other annotated entities (2):
- Formate dehydrogenase Z complex: involved in, NAS PMID:1504073
- Formate dehydrogenase N complex: involved in, NAS PMID:11884747
